asns
Homo sapiens, Harmonizome dataset GeneRIF Biological Term Annotations

asparagine synthetase (glutamine-hydrolyzing). The protein encoded by this gene is involved in the synthesis of asparagine. This gene complements a mutation in the temperature-sensitive hamster mutant ts11, which blocks progression through the G1 phase of the cell cycle at nonpermissive temperature. Alternatively spliced transcript variants have been described for this gene. [provided by RefSeq, May 2010] (NCBI Entrez Gene Database, 440)

Set type: biological term
Association: gene-biological term associations from literature-supported statements describing functions of genes
Measurement: association by literature curation

Genes (7):
ASNS, ATF3, MMP19, DDIT3, CEBPB, ATF4, EIF2S1
